Organism: Rattus norvegicus
Source: Gene Ontology annotations
Aspect: biological process
Evidence codes: IEA electronic annotation; ISO sequence orthology

Genes annotated directly (3):
- Abr (ABR activator of RhoGEF and GTPase): acts upstream of or within, ISO
- Spi1 (Spi-1 proto-oncogene): involved in, IEA; ISO
- Bcr (BCR activator of RhoGEF and GTPase): acts upstream of or within, ISO

GO term: negative regulation of neutrophil degranulation
Any process that stops, prevents, or reduces the rate of neutrophil degranulation.
Identifier: GO:0043314
Synonyms: down regulation of neutrophil degranulation; down-regulation of neutrophil degranulation; downregulation of neutrophil degranulation; negative regulation of neutrophil granule exocytosis
Parent terms: is a negative regulation of myeloid leukocyte mediated immunity; is a negative regulation of leukocyte degranulation; is a regulation of neutrophil degranulation; is a negative regulation of immune response
Regulates: negatively regulates neutrophil degranulation
